Organism: Homo sapiens
Source: miEAA, NPInter mature

microRNAs (4):
- hsa-miR-1306-3p
- hsa-miR-3681-3p
- hsa-miR-216a-3p
- hsa-miR-431-5p

microRNA set: NONHSAG052166
